# autosomal recessive spinocerebellar ataxia 11

Organism: Mus musculus
Source: Alliance of Genome Resources disease annotations
Evidence codes: IEA electronic annotation

An autosomal recessive cerebellar ataxia that has material basis in homozygous mutation in the SYT14 gene on chromosome 1q32.

Associated genes (1):
- Syt14 (synaptotagmin XIV): implicated via orthology, IEA based on SYT14 (Hsa)

Identifier: DOID:0080063
Synonyms: SCAR11; SYT14-RELATED CONDITION
Parent terms: is a autosomal recessive cerebellar ataxia
